# PMC11258892-NIHMS2003533-supplement-MMC6.pdf-35-ZNF587_ZNF587

Organism: Homo sapiens
Source: Harmonizome dataset Rummagene Transcription Factor Associations 2026
Set type: transcription factor
Association: gene-transcription factor associations from automated text-mining of biomedical literature
Measurement: association by text-mining

Genes (47):
ABCA12, ACVR1C, ADGRF3, ANKRD33, ANKS6, ATN1, CFTR, COQ6, DTHD1, FBN1, GAS2L3, GHRHR, GOLGA6C, HADHB, HEATR4, IGHMBP2, KCNQ3, KIAA2012, LRTOMT, LYN, MICAL2, MYH1, MYH13, NOTCH1, OBSCN,
OR8K1, OXA1L, P2RX1, PLB1, PLS1, POLR2F, POMC, RECQL4, RIOK1, RPIA, SATB1, SCAF11, SDHAF2, SIM1, SLC16A8, SLC26A1, SMTNL2, TEC, TMEM186, TMEM237, VWF, ZNF513

Study: PMC11258892
